Organism: Homo sapiens
Source: Harmonizome dataset GeneRIF Biological Term Annotations
Set type: biological term
Association: gene-biological term associations from literature-supported statements describing functions of genes
Measurement: association by literature curation

Genes (9):
- COL3A1 (collagen type III alpha 1 chain)
- SP7 (Sp7 transcription factor)
- BGLAP (bone gamma-carboxyglutamate protein)
- COL1A1 (collagen type I alpha 1 chain)
- ALPL (alkaline phosphatase, biomineralization associated)
- FOSL1 (FOS like 1, AP-1 transcription factor subunit)
- FGFR2 (fibroblast growth factor receptor 2)
- RUNX2 (RUNX family transcription factor 2)
- FGFR1 (fibroblast growth factor receptor 1)

Gene set: pfeiffer
